Organism: Canis lupus familiaris
Source: Gene Ontology annotations
Aspect: biological process
Evidence codes: IEA electronic annotation; ISS sequence or structural similarity

Genes annotated directly (1):
- CASP3 (caspase 3): involved in, IEA; ISS

Genes annotated directly: involved in, IEA (6):
C1QC, EPHA4, C1QB, C1QA, CX3CR1, XKR8

Further genes annotated to more specific terms (1):
C3

GO term: synapse pruning
A cellular process that results in the controlled breakdown of synapse. After it starts the process is continuous until the synapse has disappeared.
Identifier: GO:0098883
Synonyms: synapse clearance; synapse disassembly; synapse elimination; synapse removal
Parent terms: is a synapse organization; is a cell junction disassembly
Child terms with annotated genes: complement-mediated synapse pruning (2)
